# Endocrine cell, Pancreatic islet

Organism: Homo sapiens
Source: CellMarker 2.0
Tissue: Pancreatic islet
Condition: normal

Marker genes (1):
- CD99 (CD99 molecule (Xg blood group)): experiment (PMID 27687889)

Cell Ontology: CL:0000163
Papers: CD99 as surface anchor for human islet endocrine cell purification. Journal of tissue engineering and regenerative medicine 2016 (PMID 27687889)
